Organism: Bos taurus
Source: Gene Ontology annotations
Aspect: cellular component
Evidence codes: IBA biological aspect of ancestor; IEA electronic annotation; ISS sequence or structural similarity

Genes annotated directly (4):
- NPRL3: part of, IBA; IEA
- RRAGA (Ras related GTP binding A): colocalizes with, ISS
- DEPDC5: part of, IBA; IEA
- NPRL2: part of, IBA; IEA

GO term: GATOR1 complex
A GTPase-activating protein (GAP) complex that regulates TORC1 signaling by interacting with the Rag GTPase. In human, the GATOR1 complex consists of DEPDC5, NPRL2, and NPRL3. In S. cerevisiae, this complex is referred to as SEACIT and contains the Iml1p, Npr2p, and Npr3p proteins.
Identifier: GO:1990130
Synonyms: IML1 complex; SEACIT complex
Parent terms: is a protein-containing complex; part of Seh1-associated complex
